microRNA set: AC009133.12
Species: Homo sapiens
Database: miEAA, NPInter precursor

microRNAs (11):
- hsa-mir-107
- hsa-mir-122
- hsa-mir-148a
- hsa-mir-148b
- hsa-mir-196a-2
- hsa-mir-206
- hsa-mir-29c
- hsa-mir-320a
- hsa-mir-6807
- hsa-mir-6838
- hsa-mir-98
